Organism: Saccharomyces cerevisiae S288C
Source: Gene Ontology annotations
Aspect: biological process
Further genes annotated only to more specific terms: 1026
Evidence codes: IEA electronic annotation; IMP mutant phenotype; IPI physical interaction; ISS sequence or structural similarity

Genes annotated directly (2):
- MRH4 (ATP-dependent RNA helicase): involved in, IMP PMID:12702275
- LSM12 (Lsm12p): involved in, IPI with PBP4 PMID:16702403; IPI with PBP1 PMID:16702403; ISS PMID:15225602

Genes annotated directly: involved in, IEA (10):
- RNH201 (ribonuclease H2 catalytic subunit RNH201)
- NGL3 (3'-5' poly(A) RNA exonuclease)
- MRM1 (Mrm1p)
- SWD2 (WD-repeat containing protein SWD2)
- REX2 (Rex2p)
- YCL001W-B (uncharacterized protein)
- STO1 (Sto1p)
- NGL2 (RNA exonuclease)
- SUP45 (translation termination factor eRF1)
- DOM34 (ribosome dissociation factor DOM34)

GO term: RNA metabolic process
The cellular chemical reactions and pathways involving RNA, ribonucleic acid, one of the two main type of nucleic acid, consisting of a long, unbranched macromolecule formed from ribonucleotides joined in 3',5'-phosphodiester linkage.
Identifier: GO:0016070
Synonyms: RNA metabolism
Parent terms: is a nucleic acid metabolic process
Child terms with annotated genes: RNA exon ligation (1); mitochondrial RNA metabolic process (45); tRNA metabolic process (209); RNA catabolic process (164); RNA modification (188); mRNA metabolic process (312); rRNA metabolic process (427); snRNA metabolic process (35); sno(s)RNA metabolic process (55); RNA biosynthetic process (895); antisense RNA metabolic process (5); RNA decapping (26)
